KAT5
Homo sapiens, miEAA, TransmiR Transcription factors precursor

microRNAs (6):
- hsa-mir-3648-2
- hsa-mir-663a
- hsa-mir-4485
- hsa-mir-12136
- hsa-mir-9901
- hsa-mir-10396a
